DNA (cytosine-5-)-methyltransferase activity
Gallus gallus, Gene Ontology annotations

Catalysis of the reaction: a 2'-deoxycytidine in DNA + S-adenosyl-L-methionine = a 5-methyl-2'-deoxycytidine in DNA + H+ + S-adenosyl-L-homocysteine.

Identifier: GO:0003886
Parent terms: is a S-adenosylmethionine-dependent methyltransferase activity; is a DNA-methyltransferase activity
Child terms with annotated genes: DNA (cytosine-5-)-methyltransferase activity, acting on CpG substrates (1)
Aspect: molecular function
Evidence codes: IBA biological aspect of ancestor; IEA electronic annotation; ISS sequence or structural similarity

Genes annotated directly (3):
- DNMT1 (DNA methyltransferase 1): enables, IEA; IBA; ISS
- DNMT3A (DNA methyltransferase 3 alpha): enables, IEA; IBA; ISS; ISS PMID:12138111
- DNMT3B (DNA methyltransferase 3 beta): enables, IEA
